Organism: Homo sapiens
Source: DSigDB
Evidence: text mining of abstracts

Genes named with it (2):
- MPO (myeloperoxidase): PMID 21925205, 23109864, 23217308, 22629605, 23667888, 23667888
- CP (ceruloplasmin): PMID 20599868, 20082719, 20082719, 20170749, 20170749, 21802403

Compound: 3,3'-DIMETHOXYBENZIDINE
